Factor: Med4 (mediator complex subunit 4)
Organism: Mus musculus
Source: ChIP-Atlas target genes
Method: ChIP-seq peaks within 1 kb of the transcription start site, averaged over public experiments; at most 1,000 genes are listed

Genes ranked by mean peak score (1000):
Eapp, Tti2, Rdm1, Lrp6, Gtf3c6, Alyref2, Cltc, Poldip3, Tex14, Ctnnb1, Grcc10, Jund, Egr1, Adprs, Erdr1x, Sh3glb1, H2ac19, H2ac18, H2bc4, H2ac6, H3c15, H3c14, Gsta4, Riok2, Dhrs13,
Cdca7, Kdm3b, Atp5mc2, Atf4, Sugct, Mplkip, Calm1, Srsf7, Tob1, Polr2a, Rps20, H2bc24, H2bc23, H2ac24, H2ac23, H3c13, H2bc18, Rpl32, Hsp90aa1, Prepl, Camkmt, Kmt5b, H3c6, Npas4, Raly,
Fus, Ostc, Prdx1, Znfx1, Taf6, Cnpy4, H4c3, Rapgef1, Fubp3, Anp32e, Rps12, H2bc12, H2ac12, U2surp, Mcu, Calr, Ubb, Zcwpw2, Azi2, Mat2a, Dynlt2a2, Dynlt2a3, Sf3b3, Cog4, Rps28,
Ndufa7, Gnb2, Tcte3, Tex19.1, Sde2, Taf4, Krr1, Rnf187, H4c14, Eef1a1, Odc1, Rpl26, Calm2, Dynll1, Mtf2, Rps26, Txnip, Pole4, H4c18, Fitm2, Chek1, Rfx1, Gtf2b, Pcbp1, H2bc11,
H2ac11, H4c11, Kat6a, H4c17, Dhx9, H3f3b, Slc9a1, Ermard, Tatdn3, Nsl1, Nabp1, Asmt, Pcif1, Taf1d, Bkgd, Hexim1, Zfp868, Ubc, Ppp1r10, Mrps18b, Prrc2a, Ermardl2, H2ax, Ermardl1, Caprin2,
Zwilch, Rpl4, H2bc22, H2ac22, Ddx5, Cep95, Srsf2, Mfsd11, H4c9, Rps10, Med4, H4f16, Klf4, Nploc4, Gid8, Fos, Dido1, Slc48a1, H4c4, Ap1g1, Spg7, Txnrd1, Actb, Fam53c, Rpl5,
Rps5, Wasf1, Cdc40, H2bc13, H2ac13, Rpl18a, H4c12, Csrnp2, Cdc5l, Pcbp2, Mrps28, Bptf, Mymx, Gabpb2, Rpl3, Rps17, Snx5, Mgme1, Ddx59, Stra8, H4c6, Ckap2, Rpl10a, Rps3a1, Cfap20,
Tomm20, H3c10, Uspl1, Upf3a, Sirt1, Cdkn2aip, Srsf6, Rps19, Sfi1, Kat8, Arl15, H3c7, Mbtps1, Get4, Gtf2f1, H4c8, H2bc15, H2ac15, Rps7, Cacng2, H2bc8, H2ac8, Zfp866, Rps21, Hspa8,
Gins4, H2bc9, Kmt2d, Puf60, Marcksl1, Eef2, Smg5, Dcaf15, H1f2, Gtf3c5, Zbtb37, Nfyc, Sh3gl1, Rplp0, H2ac25, Zzz3, Klf2, Mrpl34, Cdk12, Abhd8, Tango6, Ccm2, Zfp869, Nol7, Cse1l,
Fem1b, Gpatch8, Dnajc11, Npm1, Rpsa, Oga, Rnf220, Mcl1, Calm3, Por, Tox4, Rab2b, Rpl13, Hsp90ab1, Unk, Gtf2a1, Errfi1, Plekhg4, Pbld2, Hnrnph3, Ccdc9, Cox20, Dot1l, Map2k7, Slc7a5,
Sphk2, Rpl18, Eif4a1, Phf5a, Aco2, Eif1, Rpl7a, Med22, Ing5, Srp19, Scrt1, Homer3, Rpl11, Rpl23, Lamp1, Rps3, Ppp1ccb, Ppp1cc, Med23, Gsr, Sntb2, Vdac3, Pkm, Urgcp, Raf1,
Tsc1, Rpf1, Hemk2, Slbp, H4c1, Cdk5rap1, Chrac1, Mphosph9, Mtrfr, Nudt15, Ddx47, Sumo3, Zfp341, Nipsnap2, Gorasp2, Slc16a1, Hspa5, Otub1, Vps18, Rps15, Spata33, Chmp1a, Smarca5, H2bc21, H2ac21,
H2ac20, Abi2, Seh1l, Urb2, Taf5l, Topors, Srek1, Tzmp1, Usp37, Cnot9, Hnrnpa3, Ddx39b, Skp1, Srsf1, Ctsl, Zfp335, Setd5, Eif5, Ctcf, Man2b2, Aars2, Ccdc88a, Srsf3, Fubp1, Dnajb4,
Rif1, Ptpn2, Arl6ip1, Iws1, Pabpc1, Phip, Map1lc3b, Rps2, Rpl12, Lrsam1, Nme1, Map2k2, Tsc22d1, Rpl21, Mtg1, Slc25a4, Tent4b, P4ha1, Atxn7l2, Cirbp, Mmaa, Cdc73, Rpl17, Zfp433, Rpl38,
Gm32687, Cnpy1, Tfrc, Dtwd2, Ddx39a, Rnf19b, Atp6v0d1, Fasn, Hspe1, Hspd1, Pkn3, Smc3, Slc29a2, Kctd5, Rpl29, Nol12, Amd2, Amd1, Ensa, Adnp, Zfp959, Nucleolin, Sod1, Dusp1, Zranb2,
Klf11, H3c3, Sptan1, Rp2, Slc3a2, Nop58, Mettl25, H2bc7, H2ac7, Ccdc59, Ogt, Tank, Exosc8, Alg5, Rbm25, Asah1, Rps9, Lcmt2, Mapda, H1f4, Dnaja1, Rpl36, Kdm5a, Atxn2l, Vps36,
Oxnad1, Dph3, Ywhae, Foxn4, Ptma, Ints7, Dtl, Dgat1, Hnrnpab, Pum1, Jpt1, Sumo2, Tab1, Raver1, Ubald1, Uchl1, Btg1, Hnrnpc, Nras, H3c1, Dhx8, Supt4a, Tbl1xr1, Ptp4a1, Utp14b,
Rps6, Acsl3, H3c2, Mrps7, Gga3, Ercc6l2, Ctnna1, Supt5, Oaz1, Acp6, Hnrnpm, Ddit3, H2ac10, Pou2f1, Rbm12, Cpne1, H2az1, Rbpj, Nubp1, Nfe2l2, Zbtb2, Sik3, Pafah1b2, Ulk2, Golga7b,
Mrpl45, Azin1, Arrdc2, Gan, Zc3h6, Tppp3, Slc18a1, Atp6v1b2, Lmnb1, Trim28, Rpl9, Lias, Ap1m1, Comtd1, Sugp2, Armc6, Rpl8, Pten, Itpr1, Tbc1d14, H2bc6, Serbp1, Phf10, Rsrc2, Rpl27,
Kntc1, Ppm1a, Ccnt2, Get1, Zfp963, Dhps, Ppia, Higd1a, Tcta, Rhoa, Ftl1, Nqo1, Mapre1, Hexim2, Rps13, Gpx1, Xpnpep3, St13, Rbm39, Pipox, Nfat5, Zswim7, Ttc19, Ccnl1, Cfl1,
Ier5l, Spg11, Rps23, Zfp119a, Mrpl39, 2410002F23Rik, Wdr4, Rpl10, Txn1, Agk, Rps16, Tomt, Lamtor1, Trappc2b, Yeats4, Nasp, Tubb4b, Sdc4, Cabyr, Tbrg4, Slc20a1, Slc39a13, Rps27rt, Rab13, Ube2d3,
G3bp1, B230219D22Rik, Stag1, Rpl35a, Iqcg, Rev1, Itgb1, Adrm1, Tpt1, Rpl28, Kpnb1, Epc1, Eif3d, Denr, Acp2, Dzip3, Cip2a, Slc2a1, Paip2b, Myadm, Gm33989, Dhx32, Sf3b1, Pcm1, Pcdhga12,
Hspa9, Srcap, Gmeb2, Zfp119b, Dynll2, Ptcd2, Mrps27, Clptm1, Isca1, Nup62, Il4i1b, Atf5, Ist1, Dnajb9, Utp4, Derpc, Chtf8, AU041133, Naca, Zfat, Zbtb35, Myl12a, H1f3, BC005537, Sgf29,
Rpl22l1, Thap1, Man2a2, Pradc1, Cct7, Snrpb, Ints14, Chmp6, Pdap1, Bud31, Fdxacb1, Cfap68, Pip5k1c, Rmi1, Hnrnpk, Mob4, Klf1, Terf2, Sik1, Cenpu, Actr3, Eif3a, Tead1, H2bc3, Csrp2,
Rps14, Pank4, Phf20, Trap1, Med1, Anapc11, Alyref, H2bc14, Cdt1, Ubap2l, Ltap1, Rpl7l1, Ilf3, Utp3, Etfbkmt, Bag6, Trmt2a, Ranbp1, Ccni, 2010109A12Rik, Rpl41, Hps5, Gtf2h1, Ndufs1, H2ac4,
Eef1b2, Camta1, Prpsap2, Pdpr, Tut7, Rex1bd, Hnrnph1, Insig1, Hmgn2, Banp, Qrich1, Btbd8, Rpl27a, Vps52, Rps18, Saysd1, Rpl31, Ube2d2a, Tdp2, Acot13, Rpl34-ps1, Rpl34, Pak2, Upp1, Rmp64,
Trmo, Rad23a, Rab33b, Eno1, Fam133b, Ifrd1, Klf6, H3f3a, Tlk2, Srfbp1, Rab5if, Dnajb1, Pnpla8, Mknk2, Hint3, Nsfl1c, Rbm14, Kdm3a, Gm21992, Cep63, Anapc13, Lsm11, Thbs3, Mtx1, Sin3b,
Efnb2, Nptx2, Arid3b, Tmem250, Wdr41, Bclaf1, Ndufs7, Fam117a, Ncapd2, Mrpl51, Brd7, Arid4a, Eed, Rbm8a, Vegfc, Ran, Traf7, Eif4e2, Ccnyl1, Mllt6, Taf4b, Ankrd17, Laptm4a, Ing2, Odad4,
Trim59, Ncoa5, Als2, Med16, Slc35e1, Serf2, Pcid2, Cul4a, Sbno1, Rps15a, Dpy19l4, Pnp, Birc6, Lmna, Rsrp1, Nckap1, Wdr43, Kansl1, Peli1, Snapin, Champ1, Armc5, Zfp696, Wdr1, Rarg,
Anapc10, Abce1, Ier2, Slc35e2, Lsm4, Dnajb12, Nampt, Pts, Sgk1, Rnpc3, Zmym6, Mapkapk5, Ndufb1, Esco1, Cpsf2, Rraga, Spred1, Snrnp70, Pabpc4, Sap130, Tpm1, Rplp2, Exosc6, Sfpq, Cyth2,
Haus4, Atad2, Sp1, Matr3, Abhd10, Ube2b, Rpl6, Lipe, Rnf166, Ctu2, Axin2, Ubac2, Rnps1, Jun, Chd9, Btg2, Slc1a5, Izumo2, Ino80, Polr3b, Nup93, Bbs2, Frg2f1, Foxj3, Fbxl3,
Cyb5r4, Snrpe, Ube2j2, Ndufb7, Napepld, Prmt2ip, Usp32, Trmt10a, Mttp, Cipc, Mysm1, Map1s, Fam149b, Ecd, Cacnb3, Rps27a, Clhc1, Celsr3, Aplp2, Wwp1, Csgalnact2, Tada2a, Cyrib, Tma16, Hmga1b,
Hmga1, H4c2, Eif4g2, Egln2, Zfp628, Psmb2, Immt, Atp13a1, Trip12, Stat3, Fbxo36, Prmt7, Mphosph10, Mcee, Zswim6, Ptp4a2, Kmt2b, Sik2, Rpia, Rabggta, Klf3, Wwc2, Rpl15, Nkiras1, Cdk5r1,
Mkrn3, Ccn2, C87436, Smg7, Nup54, Srp54c, Srp54b, Tbc1d2, Gid4, Stk38, Msh3, Dhfr, Gtf2a2, Ep400, Bax, Rack1, Ints6, Zfp512, Slc35a4, Apbb3, Akt2, Khdrbs1, Srp54a, Ddhd2, Lsm6,
Arl8b, Avpi1, H3c11, Hnrnpa0, Triml2, Fosb, Cisd2, Timm44, Itfg2, Def8, Isy1, Cbl, Cdk5rap2, Cct4, Serinc3, Mylip, Golm2, Znrf1, Rhbdd3, Ewsr1, Dcp1a, Set, Rbm38, Ascc1, Anapc16,
Tuba1b, Baiap2, Eci1, Zfp784, Zfp511, Vps4a, Tubgcp2, Scrib, Pih1d1, Kxd1, Aldh16a1, Zfp978, Rbm4b, Fignl1, Cenps, Gapdh, Bcl2l13, Atg10, Cks2, Rps8, Kat7, Mrpl48, Atl2, Rplp1, Rbm34,
Ehmt1, Uqcc6, Psmd5, Ndufa10, Clcn4, Rbbp6, Drg1, Uchl5, Ro60, Polr3d, Ube4b, Rps24, Pop7, Golga3, St3gal2, Naa50, Atp6v1a, Arf1, Srebf2, Snrpa, H3c8, BC024978, Rps4x, Avl9, Amdhd2,
Pim3, Hmgb2, Trim54, Nadk, Xkr7, Piezo1, Txnl4b, Nptn, Dohh, Dhx38, Adpgk, Pgpep1, Spint2, Cc2d1b, Ube2s, Lipt2, Vps26c, Tsn, Srsf5, Secisbp2, Acbd4, Tubd1, Rps6kb1, Zc3h15, Amotl2,
Uba6, Rab11b, Pgm2l1, Atp6v0c, Adnp2, Ywhah, Zfp276, Vps9d1, Ubxn8, Nolc1, Cd164, Ube2n, Mief1, Nup153, Dedd, Pemt, Tra2b, Setx, Ints12, Gstcd, Fbxo15, Cacybp, Phf7, Bap1, Grb2,
Fancc, Ash2l, Hjurp, A730008H23Rik, Usp2, Tmsb10, Ppat, Paics, Rnf170, Ints13, Hook3, Fgfr1op2, Usp53, Stt3b, Dus3l, Vars1, D17H6S56E-5, Rbm17, Tnrc6a, Rmnd1, Dcph1, Fam168b, Dnajc16, Dclre1b, Ap4b1
